Organism: Homo sapiens
Source: Enrichr library Rummagene signatures
Set type: gene sets mined from supplementary tables of open-access papers
Resource: https://rummagene.com/

Labelled down (79):
- ACTA1 (actin alpha 1, skeletal muscle)
- ACTC1 (actin alpha cardiac muscle 1)
- ACTN2 (actinin alpha 2)
- ADGRG1 (adhesion G protein-coupled receptor G1)
- AIF1L (allograft inflammatory factor 1 like)
- ANKRD10 (ankyrin repeat domain 10)
- APOC1 (apolipoprotein C1)
- APOE (apolipoprotein E)
- ARPP21 (cAMP regulated phosphoprotein 21)
- ASB5 (ankyrin repeat and SOCS box containing 5)
- ATP1A2 (ATPase Na+/K+ transporting subunit alpha 2)
- BIN1 (bridging integrator 1)
- CASQ2 (calsequestrin 2)
- CAVIN4 (caveolae associated protein 4)
- CDH15 (cadherin 15)
- CDKN1C (cyclin dependent kinase inhibitor 1C)
- CHRNA1 (cholinergic receptor nicotinic alpha 1 subunit)
- CHRNB1 (cholinergic receptor nicotinic beta 1 subunit)
- CLDN5 (claudin 5)
- COL15A1 (collagen type XV alpha 1 chain)
- COL6A1 (collagen type VI alpha 1 chain)
- COL6A2 (collagen type VI alpha 2 chain)
- CSRP3 (cysteine and glycine rich protein 3)
- CTSL (cathepsin L)
- CTSV (cathepsin V)
- CYB5R1 (cytochrome b5 reductase 1)
- DES (desmin)
- DKK3 (dickkopf Wnt signaling pathway inhibitor 3)
- DYSF (dysferlin)
- EDNRB (endothelin receptor type B)
- EGLN3 (egl-9 family hypoxia inducible factor 3)
- ENO3 (enolase 3)
- GPNMB (glycoprotein nmb)
- HJV (hemojuvelin BMP co-receptor)
- IGFBP2 (insulin like growth factor binding protein 2)
- IGFBP4 (insulin like growth factor binding protein 4)
- IGFBP6 (insulin like growth factor binding protein 6)
- IRX3 (iroquois homeobox 3)
- ITGA7 (integrin subunit alpha 7)
- KLHL41 (kelch like family member 41)
- KRT81 (keratin 81)
- MYH3 (myosin heavy chain 3)
- MYH8 (myosin heavy chain 8)
- MYL1 (myosin light chain 1)
- MYL11 (myosin light chain 11)
- MYL4 (myosin light chain 4)
- MYMK (myomaker, myoblast fusion factor)
- MYO1D (myosin ID)
- MYOD1 (myogenic differentiation 1)
- MYOG (myogenin)
- NCAM1 (neural cell adhesion molecule 1)
- NEB (nebulin)
- NES (nestin)
- NGFR (nerve growth factor receptor)
- OGN (osteoglycin)
- OLFML2B (olfactomedin like 2B)
- PADI2 (peptidyl arginine deiminase 2)
- PCOLCE (procollagen C-endopeptidase enhancer)
- PTGDS (prostaglandin D2 synthase)
- PVALB (parvalbumin)
- RAPSN (receptor associated protein of the synapse)
- RASSF4 (Ras association domain family member 4)
- RBM24 (RNA binding motif protein 24)
- S100A4 (S100 calcium binding protein A4)
- SEMA6B (semaphorin 6B)
- SERPINF1 (serpin family F member 1)
- SIX2 (SIX homeobox 2)
- SMYD1 (SET and MYND domain containing 1)
- SYNPO2L (synaptopodin 2 like)
- TGM2 (transglutaminase 2)
- TNNC1 (troponin C1, slow skeletal and cardiac type)
- TNNC2 (troponin C2, fast skeletal type)
- TNNI1 (troponin I1, slow skeletal type)
- TNNT1 (troponin T1, slow skeletal type)
- TNNT2 (troponin T2, cardiac type)
- TNNT3 (troponin T3, fast skeletal type)
- TSPAN15 (tetraspanin 15)
- VASH2 (vasohibin 2)
- ZNF106 (zinc finger protein 106)

Set: PMC9851512-pone.0280649.s001.xlsx-MA0h Vs TT0h TT DOWN-GeneSymbol
Study: PMC9851512
